# L33 PANCREAS TenPx17

Organism: Homo sapiens
Source: Enrichr library CCLE Proteomics 2020
Set type: proteins with high abundance in a cell line or tissue by mass spectrometry
Resource: https://portals.broadinstitute.org/ccle

Genes (424):
H1-10, MACO1, EXOSC4, DDX18, XPR1, BRIX1, TONSL, ERO1B, KIF14, DMBT1, NDUFAF4, FAT1, NIFK, KRT72, BHLHE40, PUM3, CDK13, KCNJ15, MCTP2, MEPCE, PLAT, CFH, UBTF, DDX27, NOL8,
BYSL, FLOT2, CSPP1, CBX8, BRD2, ATAD2, BCAM, SRSF6, CDC73, CYP3A7, TICRR, SGSM2, CDKL5, THRAP3, U2SURP, SNAPC3, ZSCAN29, NDUFB6, TOPBP1, MASP1, POLR2A, NOL12, FBL, SRSF4, MCRS1,
ZNF689, C21orf91, SLTM, BRWD1, ZXDC, MTTP, NOC3L, KIF22, EPB41L4A, MKI67, ALDOB, WTIP, TOMM20, POM121, ZHX1, AMOTL2, RAB4A, SORCS1, P4HTM, BPTF, ANKRD24, SLC6A14, HOXC11, CPS1, MUC4,
HERC6, PLK4, BCL11A, MUC5AC, SMARCD2, GNL2, FAT2, MYZAP, SBSN, SMIM13, UTP14A, DGCR8, PDE3A, GTF3C5, SMARCA4, GPS2, LAMA2, MBTD1, PNN, ZNF407, APC2, KLHDC7B, UTP18, KRT3, RBM26,
TRIM28, GTF3C1, STX17, PHF2, SAMD9, CPSF3, POLR2K, PPP1CA, TBC1D10B, HNRNPUL1, SENP7, NOP16, UFL1, SEC63, NPAS2, TTC39B, SIX2, NTRK2, TAF12, SYMPK, CSTF2T, HBEGF, FTSJ3, P3H3, ANKRD18B,
TSPAN10, LUC7L, COL4A6, NPM1, TRIP4, GIMAP2, ARGLU1, DHX34, MFF, RNF34, PIGM, BCKDK, CENPC, SLC45A4, RMDN2, NBR1, RPF2, SP6, PER2, FST, ARHGAP11A, NDUFA13, RNPS1, SBF2, H2AC4,
IFT172, SON, BPIFB1, ALOX5AP, PAK1IP1, COLEC10, RBM34, METRNL, VSIG1, FBXL6, DNAJC30, WDR3, PTPN13, RBM15, SMARCC1, CFD, SRCAP, PPRC1, PARP14, TLE3, ABHD6, HS6ST1, PPAN, IMP4, EMG1,
CIRSR, GMEB2, SCAF1, ZNF768, ACTR6, ICE2, UTP15, PHF20, PLAG1, PPP1R10, MED13L, ATP2C1, ANKRD30A, ADAR, DDRGK1, GLT8D2, ATAD5, TRIM29, CEP164, SRSF2, PAMR1, RANBP10, RCL1, NSD1, NOP58,
SREK1, LENG8, POLR1E, KNL1, RSL1D1, RBM25, MFAP5, CANX, WDR75, URB2, BTD, NOP53, ZNF592, ZNF524, TREX1, UTP6, ACVR2A, BBS2, KCP, GORASP1, OAS1, RPF1, IFI16, TMEM143, FBXL4,
INO80, DNTT, SERPINB13, PINX1, SULT2A1, STC1, TLL1, PIK3R4, DNTTIP2, SKI, COQ3, KRT17, PES1, SACK1A, UQCC1, PRKCB, URB1, UTP11, BEND3, TUBGCP5, KIN, CAPN13, UTP25, MT-ND3, NAIF1,
HNRNPF, SENP1, THOC2, MAFK, DDX51, SHPRH, HEATR1, BARD1, PIAS1, MTFR1, PNO1, SLC38A4, CBX4, KDM6B, YME1L1, SINHCAF, CCDC138, IMP3, PON1, RUNX2, TENT4A, KCNH1, CCNL1, BBX, SNRPA,
LYRM2, XAB2, GPATCH8, LTBP4, PRPF3, SYNCRIP, UHRF2, FLOT1, PYCARD, DMAP1, HIC2, CXCL5, DHX38, GPATCH4, DDX21, MORC2, SAGE1, PNISR, NXF1, PALM, FNIP1, LARP1, GTPBP4, NTHL1, CRNKL1,
SPEN, ISG20L2, CSTF3, ESCO2, PBRM1, SIN3A, TMEM163, ATXN7L3, PHF1, MMP11, COX14, MSL1, NDUFAF7, SFT2D3, DAPK3, NOP2, DDX24, TFAP4, CEP63, FLYWCH1, PRMT6, NOP14, U2AF2, CEBPZ, TEX11,
RIF1, RBBP6, IFITM3, GRAMD1C, PDIA3, SOX15, UBTD2, BRSK1, RHOT2, SNRPE, DUSP16, PTPRN2, CCDC112, PLSCR3, ZNF845, TP63, SF3B1, PRR12, KANSL3, DHX8, ZNF28, AZI2, HELZ2, GNL3, ZNF638,
HECTD4, BRD1, PLXDC2, ZZZ3, SLC7A2, STARD9, POLR2C, CHD2, TRAF7, NOL6, MFAP3L, GRAP2, SEMA3F, C1D, CHD5, ERP44, SLC47A1, C1R, HIVEP1, HTRA3, CACNA1A, DDX54, PLXNB3, WWP2, UTP4,
NOL11, ZKSCAN1, WARS2, PXYLP1, CD55, PHIP, DNTTIP1, CDK9, ITGA10, BMS1, SP110, MFAP1, RPRD2, KATNAL2, CA1, METTL15, SETD1A, SLC12A6, PRPF38B, NOP56, MAN2C1, BAZ1B, TAF1B, MPC1, MUTYH,
NTPCR, AHCTF1, H3C1, HSD3B1, EXOSC10, EFNB1, NDUFC2, GJB2, CEP152, TFB1M, SETBP1, SMU1, DAP3, DNM1, PHF12, LRIG1, BRD10, CXXC4, MYO3B, SLC35D1, NIPBL, SNAP47, BCLAF1, SMOC1
